Phenotype: increased bronchoconstrictive response
Species: Mus musculus
Database: Mouse Genome Informatics, Mammalian Phenotype annotations of single-gene genotypes
Description: enhanced or greater than expected bronchoconstrictive response to provocation challenge with lipopolysaccharide, bradykinin, histamine or other antigen/allergen or agent, often measured by plethysmography
Identifier: MP:0012124
Synonyms: enhanced bronchoconstrictive response; increased bronchoconstriction response
Parent terms: is a increased physiological sensitivity to xenobiotic; is a abnormal bronchoconstrictive response

Genes whose perturbation gives this phenotype (4):
- Ptgs1 (prostaglandin-endoperoxide synthase 1): Ptgs1<tm1Unc>/Ptgs1<tm1Unc> PMID:18753249
- Chrm1 (cholinergic receptor, muscarinic 1, CNS): Chrm1<tm1Jwe>/Chrm1<tm1Jwe> PMID:14645675
- Lta (lymphotoxin A): Lta<tm1.1(KOMP)Vlcg>/Lta<tm1.1(KOMP)Vlcg>
- Aqp5 (aquaporin 5): Aqp5<tm1Amn>/Aqp5<tm1Amn> PMID:11707570
